Organism: Homo sapiens
Source: Enrichr library COMPARTMENTS Curated 2025
Set type: proteins located in a subcellular compartment
Resource: https://compartments.jensenlab.org/Search

Genes (31):
CAMSAP3, CARM1, EME1, EME2, ETAA1, MCM10, MCM3, MMS22L, MUS81, PARP1, PCNA, POLA1, POLA2, POLD1, POLD2, POLD3, POLD4, POLR1A, POLR1B, PRIM1, PRIM2, RPA3, RPA4, SMARCAD1, SMARCAL1,
TIMELESS, TIPIN, TONSL, WDHD1, ZMIZ2, ZRANB3

Gene set: NUCLEAR REPLICATION FORK
